Curated Gene Ontology annotations of one organism (part 9 of 10)
Evidence codes: EXP inferred from experiment; IC inferred by curator; IDA direct assay; IEP expression pattern; IGC genomic context; IGI genetic interaction; IMP mutant phenotype; IPI physical interaction; ISA sequence alignment; ISM sequence model; ISO sequence orthology; ISS sequence or structural similarity; NAS non-traceable author statement; ND no data; RCA reviewed computational analysis; TAS traceable author statement

extracellular region (cellular component, GO:0005576)
- ANIA_10040 (Uncharacterized protein): located in, IDA PMID:22835028
- phiA: located in, IDA PMID:22835028; located in, ISS
- ANIA_02710 (Uncharacterized protein): located in, IDA PMID:22835028
- ANIA_10563 (Alkaline phosphatase): located in, IDA PMID:22835028
- ANIA_01152 (Uncharacterized protein): located in, IDA PMID:22835028
- ANIA_08735 (Transcription factor with C2H2 and Zn(2)-Cys(6) DNA binding domain (Eurofung)): located in, IDA PMID:22835028
- ANIA_02237 (Carboxypeptidase): located in, IDA PMID:22835028
- ANIA_05441 (Ribosomal protein S13p/S18e (AFU_orthologue AFUA_6G13550)): located in, IDA PMID:22835028
- ANIA_05130 (coproporphyrinogen oxidase): located in, IDA PMID:22835028
- ANIA_02954 (Extracellular serine-rich protein, putative (AFU_orthologue AFUA_3G07870)): located in, IDA PMID:22835028
- cpyA: located in, IDA PMID:22835028
- LPMO9D (AA9 family lytic polysaccharide monooxygenase D): located in, EXP PMID:22835028; located in, EXP PMID:27588040; located in, EXP PMID:35658600
- manC: located in, ISS
- ANIA_02119 (SSD domain-containing protein): located in, IDA PMID:22835028
- ANIA_06273 (Allergenic cerato-platanin Asp F13 (AFU_orthologue AFUA_2G12630)): located in, IDA PMID:22835028
- LPMO9B: located in, EXP PMID:27588040; located in, EXP PMID:35658600
- ANIA_02999: located in, IDA PMID:22835028
- npc2 (Phosphatidylglycerol/phosphatidylinositol transfer protein): located in, IDA PMID:22835028; located in, EXP PMID:25043916
- galA: located in, ISS
- ANIA_08808 (Altered inheritance of mitochondria protein 6): located in, IDA PMID:22835028
- ANIA_00688 (Transketolase): located in, IDA PMID:22835028
- plyA: located in, ISS
- ANIA_00776 (Large ribosomal subunit protein uL22): located in, IDA PMID:22835028
- ANIA_02112 (6-phosphogluconolactonase): located in, IDA PMID:22835028
- ANIA_08605 (Peptidyl-prolyl cis-trans isomerase): located in, IDA PMID:22835028
- ANIA_04087 (40S ribosomal protein S3): located in, IDA PMID:22835028
- eglC (Probable glucan endo-1,3-beta-glucosidase eglC): located in, EXP PMID:25043916
- ANIA_07298 (Endonuclease/exonuclease/phosphatase family protein (AFU_orthologue AFUA_2G16830)): located in, IDA PMID:22835028
- ANIA_07102 (DUF7907 domain-containing protein): located in, IDA PMID:22835028
- hsp70: located in, IDA PMID:22835028
- ANIA_02012 (VWFA domain-containing protein): located in, IDA PMID:22835028
- ANIA_00932: located in, IDA PMID:22835028
- afoF: located in, IDA PMID:22835028
- ANIA_07087 (Uncharacterized protein): located in, IDA PMID:22835028
- aciA: located in, IDA PMID:22835028
- ANIA_05872 (Proteasome subunit alpha type): located in, IDA PMID:22835028
- katG: located in, IDA PMID:22835028
- manB: located in, ISS
- ANIA_03712 (Dienelactone hydrolase domain-containing protein): located in, IDA PMID:22835028
- ANIA_06563 (Elongation factor 1-gamma, putative (Eurofung)): located in, IDA PMID:22835028
- LPMO9A (AA9 family lytic polysaccharide monooxygenase A): located in, EXP PMID:27588040; located in, EXP PMID:35658600
- dewB (Class I hydrophobin dewB): located in, EXP PMID:24722460
- ANIA_04041 (Ubiquitin 3 binding protein But2 C-terminal domain-containing protein): located in, IDA PMID:22835028
- ANIA_07214 (NADPH-dependent FMN reductase Lot6, putative (AFU_orthologue AFUA_7G06600)): located in, IDA PMID:22835028
- dewE (Class I hydrophobin dewE): located in, EXP PMID:24722460
- ANIA_03565 (Metallo-beta-lactamase domain-containing protein): located in, IDA PMID:22835028
- ANIA_03959 (Neutral protease 2): located in, IDA PMID:22835028
- ANIA_08664 (Dienelactone hydrolase domain-containing protein): located in, IDA PMID:22835028
- uaZ: located in, IDA PMID:22835028
- ANIA_07121 (Carboxypeptidase M14B): located in, IDA PMID:22835028
- rodA: located in, EXP PMID:2065971
- pgaD: located in, ISS
- ANIA_09388 (Tyrosinase copper-binding domain-containing protein): located in, IDA PMID:22835028
- ANIA_07269 (FAD-binding PCMH-type domain-containing protein): located in, IDA PMID:22835028
- ANIA_10351 (aspartyl aminopeptidase): located in, IDA PMID:22835028
- ANIA_06535 (Uncharacterized protein): located in, IDA PMID:22835028
- LPMO9F: located in, EXP PMID:22835028; located in, EXP PMID:35658600
- ANIA_07193 (D-xylose reductase [NAD(P)H]): located in, IDA PMID:22835028
- ANIA_04501: located in, IDA PMID:22835028
- dewD (Unclassified hydrophobin dewD): located in, EXP PMID:24722460
- ANIA_00297 (Flavodoxin-like domain-containing protein): located in, IDA PMID:22835028
- ANIA_09054 (Uncharacterized protein): located in, IDA PMID:22835028
- AN10230 (S-methyl-5'-thioadenosine phosphorylase): located in, IDA PMID:22835028
- ANIA_07181 (Regulatory P domain-containing protein): located in, IDA PMID:22835028
- ANIA_03091 (Endothelin-converting enzyme (AFU_orthologue AFUA_3G12420)): located in, IDA PMID:22835028
- ANIA_08218 (FAD/NAD(P)-binding domain-containing protein): located in, IDA PMID:22835028
- ANIA_04064 (ADP/ATP translocase): located in, IDA PMID:22835028
- pgaX-1: located in, ISS
- catB (Catalase B): located in, EXP PMID:25043916
- ANIA_07349: located in, IDA PMID:22835028
- ANIA_06048 (aspartate transaminase): located in, IDA PMID:22835028
- ANIA_04402 (Outer mitochondrial membrane protein porin (AFU_orthologue AFUA_4G06910)): located in, IDA PMID:22835028
- ANIA_06621 (Uncharacterized protein): located in, IDA PMID:22835028
- cut3: located in, ISS
- chiB (Endochitinase B): located in, EXP PMID:25043916
- ANIA_11070 (Vacuolar aspartyl aminopeptidase Lap4, putative (AFU_orthologue AFUA_5G03990)): located in, IDA PMID:22835028
- ANIA_05942 (AA1-like domain-containing protein): located in, IDA PMID:22835028
- ANIA_04443: located in, IDA PMID:22835028
- ANIA_07511 (1,3-beta-glucanosyltransferase): located in, IDA PMID:22835028
- ANIA_02334 (Fructose-bisphosphate aldolase): located in, IDA PMID:22835028
- ANIA_02835 (D-arabinono-1,4-lactone oxidase): located in, IDA PMID:22835028
- AN7962 (Neutral protease 2 homolog AN7962): located in, EXP PMID:25043916
- dpp4 (Probable dipeptidyl peptidase 4): located in, IDA PMID:22835028
- ANIA_06717 (Malate dehydrogenase): located in, IDA PMID:22835028
- xlnA: located in, EXP PMID:25043916
- ANIA_00458 (DnaJ homologue subfamily C member 28 conserved domain-containing protein): located in, IDA PMID:22835028
- PEL9: located in, IDA PMID:35802235
- ANIA_08977 (SMP-30/Gluconolactonase/LRE-like region domain-containing protein): located in, IDA PMID:22835028
- AN8327: located in, ISS
- prtB (Aspergillopepsin-1): located in, ISS
- ANIA_05944 (Carboxylic ester hydrolase): located in, IDA PMID:22835028
- yA: located in, ISS
- sodA: located in, IDA PMID:22835028
- ANIA_04577 (Formamidase): located in, IDA PMID:22835028
- ANIA_10784 (Mitochondrial 15S rRNA processing factor CCM1-like TPR repeats domain-containing protein): located in, IDA PMID:22835028
- alp1: located in, IMP PMID:10882536; located in, EXP PMID:25043916
- ecm14: located in, ISS
- dewC (Class I hydrophobin dewC): located in, EXP PMID:24722460
- alcA: located in, EXP PMID:19146970
- ipp1: located in, IDA PMID:22835028
- cut2: located in, ISS
- abfB: located in, ISS
- ANIA_06795 (Cell wall mannoprotein 1): located in, IDA PMID:22835028
- aasA (AA13 family lytic polysaccharide monooxygenase aasA): located in, EXP PMID:25608804
- LPMO9G (AA9 family lytic polysaccharide monooxygenase G): located in, EXP PMID:22835028; located in, EXP PMID:35658600
- ANIA_11046 (GmrSD restriction endonucleases C-terminal domain-containing protein): located in, IDA PMID:22835028
- ANIA_05939 (5'-nucleotidase): located in, IDA PMID:22835028
- ANIA_08054: located in, IDA PMID:22835028
- xlnC: located in, EXP PMID:25043916
- manA: located in, ISS
- ANIA_00843 (Small ribosomal subunit protein uS7 domain-containing protein): located in, IDA PMID:22835028
- ANIA_08908 (N-acetylglucosaminylphosphatidylinositol deacetylase): located in, IDA PMID:22835028
- ANIA_10326 (Cell wall mannoprotein 1): located in, IDA PMID:22835028
- ANIA_05482 (GTP-binding nuclear protein): located in, IDA PMID:22835028
- aldA: located in, IDA PMID:22835028
- LPMO9C (AA9 family lytic polysaccharide monooxygenase C): located in, EXP PMID:27588040; located in, EXP PMID:35658600; located in, EXP PMID:22835028
- ANIA_01813 (Uncharacterized protein): located in, IDA PMID:22835028
- ANIA_04575 (Uncharacterized protein): located in, IDA PMID:22835028
- cetA (Secreted thaumatin-like protein cetA): located in, EXP PMID:17703972; located in, EXP PMID:16376592
- ANIA_01502: located in, IMP PMID:12450128
- ANIA_07391 (Uncharacterized protein): located in, IDA PMID:22835028
- prxA: located in, IDA PMID:22835028
- ANIA_00240: located in, IDA PMID:22835028
- ANIA_04055 (Acid phosphatase): located in, IDA PMID:22835028
- ANIA_06423 (DUF1993 domain-containing protein): located in, IDA PMID:22835028
- bglL (Probable beta-glucosidase L): located in, EXP PMID:25043916
- ANIA_00687: located in, IDA PMID:22835028
- ANIA_03211 (NPP1 domain protein, putative (AFU_orthologue AFUA_5G00600)): located in, IDA PMID:22835028
- ANIA_00285 (6-phosphogluconolactonase): located in, IDA PMID:22835028
- ANIA_04794 (40S ribosomal protein S4): located in, IDA PMID:22835028
- ANIA_03804 (Allergen Asp F4 (AFU_orthologue AFUA_2G03830)): located in, IDA PMID:22835028
- ANIA_10548 (Zn(2)-C6 fungal-type domain-containing protein): located in, IDA PMID:22835028
- cut1: located in, EXP PMID:25043916
- facA: located in, IDA PMID:22835028
- ANIA_11233 (chitinase): located in, IDA PMID:22835028
- ANIA_01274 (D-xylose reductase [NAD(P)H]): located in, IDA PMID:22835028
- calA: located in, EXP PMID:17703972
- ANIA_01638 (Aminopeptidase): located in, IDA PMID:22835028
- ANIA_10734 (eIF-2-alpha kinase activator GCN1): located in, IDA PMID:22835028
- dewA: located in, EXP PMID:7651135; located in, EXP PMID:24722460; located in, EXP PMID:20567818
- ANIA_02648 (FAD-binding PCMH-type domain-containing protein): located in, IDA PMID:22835028
- ANIA_02790 (3-carboxymuconate cyclase): located in, IDA PMID:22835028
- ANIA_05904 (ACB domain-containing protein): located in, IDA PMID:22835028
- pgxB: located in, ISS
- ANIA_08086 (Uncharacterized protein): located in, IDA PMID:22835028
- abfA: located in, ISS
- ANIA_04809 (Uncharacterized protein): located in, IDA PMID:22835028
- xyrA (Probable NAD(P)H-dependent D-xylose reductase xyrA): located in, IDA PMID:22835028
- ANIA_07598 (Glycoside hydrolase 131 catalytic N-terminal domain-containing protein): located in, IDA PMID:22835028
- ANIA_02574 (FAD-binding PCMH-type domain-containing protein): located in, IDA PMID:22835028
- rps1 (Small ribosomal subunit protein eS1): located in, IDA PMID:22835028
- ANIA_09130 (Carboxylesterase type B domain-containing protein): located in, IDA PMID:22835028
- swoH: located in, IDA PMID:22835028
- ANIA_06382 (Phosphatidylinositol-specific phospholipase C X domain-containing protein): located in, IDA PMID:22835028
- gdhA: located in, IDA PMID:22835028
- mpdA (Mannitol-1-phosphate 5-dehydrogenase): located in, IDA PMID:22835028
- ANIA_03918 (Peptide hydrolase): located in, IDA PMID:22835028
- ANIA_00759 (DUF614 domain protein (AFU_orthologue AFUA_1G14190)): located in, IDA PMID:22835028
- ANIA_00768 (FAS1 domain-containing protein): located in, IDA PMID:22835028
- treA: located in, IDA PMID:22835028
- ANIA_02387 (FAD-binding PCMH-type domain-containing protein): located in, IDA PMID:22835028
- ANIA_00012 (Glucuronan lyase A): located in, IDA PMID:22835028
- pyroA: located in, IDA PMID:22835028

fungal-type cell wall (cellular component, GO:0009277)
- ivoA: located in, IDA PMID:4347343
- ANIA_05660: located in, IDA PMID:21926329
- cetA: colocalizes with, IDA PMID:17703972
- ANIA_03112: located in, IMP PMID:18935967
- calA: colocalizes with, IDA PMID:17703972

fungal-type vacuole (cellular component, GO:0000324)
- ANIA_06118: located in, IDA PMID:19168757; located in, IDA PMID:22489878
- uapC: located in, IDA PMID:14643258
- ANIA_05982: located in, IDA PMID:24599037
- ANIA_04615: located in, IDA PMID:20693301
- azgA: located in, IDA PMID:17126042
- uapA: located in, IDA PMID:20002879; located in, IDA PMID:17126042; located in, IDA PMID:16923727

fungal-type vacuole lumen (cellular component, GO:0000328)
- cpyA: located in, TAS PMID:21333188
- ANIA_06118: located in, IDA PMID:21226815; located in, IDA PMID:22135362
- digA: NOT located in, IDA PMID:11810240

fungal-type vacuole membrane (cellular component, GO:0000329)
- ANIA_04416 (t-SNARE coiled-coil homology domain-containing protein): located in, IDA PMID:22135362

glyoxysome (cellular component, GO:0009514)
- acuD: located in, ISS

heterotrimeric G-protein complex (cellular component, GO:0005834)
- fadA: part of, ISA PMID:8895563
- sfaD: part of, ISS PMID:10523303
- gpgA: part of, ISS PMID:15944346

hyphal septin ring (cellular component, GO:0032168)
- ANIA_04706: located in, IDA PMID:22359575
- ANIA_06688: located in, IDA PMID:11809826
- ANIA_06150: located in, IDA PMID:22651396

hyphal tip (cellular component, GO:0001411)
- ANIA_00462 (Exocyst complex component Sec3 PIP2-binding N-terminal domain-containing protein): located in, IDA PMID:18216285
- ANIA_05686: located in, IDA PMID:15155805
- acnA: located in, IMP PMID:18331474
- ANIA_07252: located in, IDA PMID:22829779
- flbB: located in, IDA PMID:19656299; located in, IDA PMID:17993569; located in, IDA PMID:19007409
- ANIA_03422: located in, IDA PMID:22829779
- ANIA_07077: located in, IDA PMID:19443549
- ANIA_07487: located in, IDA PMID:18005099
- nudA: located in, IDA PMID:7568239; located in, IDA PMID:11972777
- camA: located in, IDA PMID:16983484; located in, IDA PMID:20034586
- ANIA_01953: located in, IDA PMID:10837229
- ANIA_06317: located in, IDA PMID:19420702; located in, IDA PMID:16468983
- csmA: located in, IDA PMID:16468983
- chsC: part of, IDA PMID:15947204; located in, IDA PMID:15947204
- flbE: located in, IDA PMID:19007409; located in, IPI with AspGD:ASPL0000064455 PMID:19007409
- ANIA_05803: located in, IMP PMID:18331474
- nudI: located in, IDA PMID:11972777
- ANIA_05529: located in, IDA PMID:16506053; located in, IDA PMID:18832040
- chsB: located in, IDA PMID:19411617; located in, IDA PMID:25955346
- myoA: located in, IDA PMID:7860631; located in, IDA PMID:10658211
- mpkB: located in, IDA PMID:22829779
- ANIA_02269: located in, IDA PMID:22829779
- ANIA_08769 (V-SNARE coiled-coil homology domain-containing protein): located in, IDA PMID:18216285; located in, IDA PMID:21226815

hyphal tip polarisome (cellular component, GO:0031562)
- ANIA_07030: part of, IDA PMID:18234530

kinetochore (cellular component, GO:0000776)
- ANIA_02511: located in, IDA PMID:21642954
- ANIA_02886: located in, IDA PMID:21392133
- ANIA_00696 (Spindle assembly checkpoint component MAD1): located in, IDA PMID:21642954

late endosome (cellular component, GO:0005770)
- ANIA_04915: located in, IDA PMID:20534811
- ANIA_03842: located in, IDA PMID:20534811

membrane (cellular component, GO:0016020)
- ANIA_05660: located in, IDA PMID:21926329
- ANIA_03729: located in, IDA PMID:8755864
- chsB: located in, IDA PMID:9141670

microtubule organizing center (cellular component, GO:0005815)
- mipA: located in, IDA PMID:20348383

mitochondrial inner membrane (cellular component, GO:0005743)
- cox16 (Cytochrome c oxidase assembly protein cox16, mitochondrial): located in, ISS
- ANIA_05356: located in, IDA PMID:11470361
- atm1 (Iron-sulfur clusters transporter atm1, mitochondrial): located in, ISS

mitochondrial intermembrane space (cellular component, GO:0005758)
- cym1: located in, ISS
- ccp1: located in, ISS

mitochondrial matrix (cellular component, GO:0005759)
- cym1: located in, ISS
- bioDA: located in, ISS
- mcsA: located in, NAS PMID:10712680
- AN6010: located in, ISS
- hemA: located in, ISS
- AN2103 (Succinate dehydrogenase assembly factor 3, mitochondrial): located in, ISS
- cpa-1: located in, ISS
- ccp1: located in, ISS

mitochondrial outer membrane (cellular component, GO:0005741)
- cbr1: located in, ISS
- gem1 (Mitochondrial Rho GTPase 1): located in, ISS
- cysF: located in, ISS

mitochondrion (cellular component, GO:0005739)
- ANIA_01547: located in, IDA PMID:18331473
- pgkA: located in, ISS
- ANIA_00824: located in, ISA PMID:15554960
- ANIA_02999: located in, IDA PMID:11483612
- atp8: located in, IC PMID:7945306
- ANIA_00932: located in, IDA PMID:19171936
- ANIA_06279: located in, IDA PMID:21296915
- ANIA_05916: located in, IDA PMID:15554960
- ANIA_01267: located in, IDA PMID:25156107
- cysA: located in, ISS
- alxA (Alternative oxidase, mitochondrial): located in, IDA PMID:19020091
- cysB: located in, ISS
- ANIA_02185 (Endonuclease): located in, IDA PMID:21131437
- ANIA_04255: located in, IDA PMID:17226029
- citA: located in, IDA PMID:20437151; located in, IDA PMID:20173036; located in, ISA PMID:9163747
- ANIA_10512: located in, ISA PMID:15554960
- ANIA_07287: located in, IDA PMID:24835019

mitotic spindle (cellular component, GO:0072686)
- ANIA_02101: located in, IDA PMID:26272919

mitotic spindle pole body (cellular component, GO:0044732)
- ANIA_04563: located in, IDA PMID:24599037
- ANIA_02927 (Protein kinase domain-containing protein): located in, IDA PMID:25417844

molybdopterin synthase complex (cellular component, GO:1990140)
- cnxH: part of, ISS
- cnxG: part of, ISS

nuclear envelope (cellular component, GO:0005635)
- ANIA_03864 (NTF2 domain-containing protein): located in, IMP PMID:21880896
- ANIA_07252: located in, IDA PMID:22829779
- ANIA_03422: located in, IDA PMID:22829779
- ANIA_02737 (mRNA export factor MEX67): located in, IMP PMID:21880896
- ANIA_00906: located in, IMP PMID:21880896
- ANIA_05717 (Importin N-terminal domain-containing protein): located in, IMP PMID:21880896
- mpkB: located in, IDA PMID:22829779
- ANIA_02269: located in, IDA PMID:22829779

nuclear periphery (cellular component, GO:0034399)
- ANIA_01379 (WD40 repeat protein poxJ): located in, IDA PMID:9647650
- ANIA_02692 (Uncharacterized protein): located in, IDA PMID:18931041
- ANIA_04595 (C3H1-type domain-containing protein): colocalizes with, IDA PMID:15556859
- ANIA_04596 (ELYS-like domain-containing protein): located in, IDA PMID:19019988
- ANIA_02431 (Nuclear pore complex protein An-Nup49 (Eurofung)): located in, IDA PMID:19019988
- ANIA_04499 (Nucleoporin NSP1): colocalizes with, IDA PMID:15556859
- ANIA_02773 (Nucleoporin NUP37 beta-propeller domain-containing protein): located in, IDA PMID:19019988

nuclear pore (cellular component, GO:0005643)
- ANIA_02511: part of, IDA PMID:19225157; part of, IDA PMID:21642954
- ANIA_09109 (Nuclear pore complex protein Nup85): part of, IDA PMID:16987955
- ANIA_06738 (Nuclear pore complex protein An-Nup170 (Eurofung)): part of, IDA PMID:16987955
- sec13 (Protein transport protein sec13): part of, IDA PMID:16987955
- ANIA_00696: part of, IDA PMID:19225157; part of, IDA PMID:21642954
- ANIA_03454 (Nuclear pore complex protein An-Pom152 (Eurofung)): part of, IDA PMID:15556859
- ANIA_04417 (Nuclear pore complex protein An-Ndc1 (Eurofung)): part of, IDA PMID:16987955
- ANIA_04293 (Nuclear pore complex protein An-Nup133 (Eurofung)): part of, IDA PMID:15556859

nuclear pore transmembrane ring (cellular component, GO:0070762)
- ANIA_03454: part of, ISS PMID:16987955
- ANIA_04417: part of, ISS PMID:16987955

nucleolus (cellular component, GO:0005730)
- cgrA (rRNA-processing protein cgrA): located in, IDA PMID:11381331; located in, ISA PMID:11381331
- ANIA_05717: located in, IDA PMID:21880896
- ANIA_05406: located in, IDA PMID:16009350
- ANIA_02120 (Importin N-terminal domain-containing protein): located in, IDA PMID:21880896
- bimG: located in, IDA PMID:12207691

nucleoplasm (cellular component, GO:0005654)
- ANIA_02439: located in, IDA PMID:25417844
- ANIA_02511: located in, IDA PMID:19225157
- ANIA_00814: located in, IDA PMID:25417844
- ANIA_00696: located in, IDA PMID:21642954
- sumO: located in, IDA PMID:18262811

nucleus (cellular component, GO:0005634)
- lreA: located in, IDA PMID:18291652
- hog1: located in, IDA PMID:17617716; located in, IDA PMID:21320182
- ANIA_10741: located in, IDA PMID:23104571
- ANIA_08741: located in, IDA PMID:24066102
- AN0641: located in, IDA PMID:23480775
- ANIA_08858 (Fork-head domain-containing protein): located in, IDA PMID:18931041
- bud32: located in, IDA PMID:23104571; located in, ISS
- dus3: located in, ISS
- ANIA_00387: located in, IDA PMID:18495868
- ANIA_01401 (Importin N-terminal domain-containing protein): located in, IDA PMID:21880896
- bcp1: located in, ISS
- flbD: located in, IDA PMID:20132447
- ANIA_04563: located in, IDA PMID:22489878; located in, IDA PMID:24599037
- esa1: located in, ISS
- ANIA_04595: located in, IDA PMID:17116695
- imeB: located in, IDA PMID:19210625
- ANIA_00766: located in, IDA PMID:26303777
- ANIA_02016: located in, IDA PMID:19202286; located in, IDA PMID:22252265
- ANIA_04936 (Serine/threonine-protein kinase PRP4 homolog): located in, IDA PMID:24599037
- svf1: located in, ISS
- spt6: located in, ISS
- kapA: located in, IDA PMID:21880896; located in, ISS
- cyp8: located in, ISS
- steA: located in, IC PMID:10792717
- abaA: located in, ISS
- ANIA_01848: located in, IDA PMID:16780567
- ANIA_00689: located in, IC PMID:9197408
- velB: located in, IDA PMID:21152013; located in, IDA PMID:18556559
- candA-C: located in, IDA PMID:21119001
- flbB: located in, IDA PMID:19656299; located in, IDA PMID:20132447; located in, IDA PMID:17993569
- AN5812: located in, ISS
- ANIA_03450 (non-specific serine/threonine protein kinase): located in, IDA PMID:24599037
- ANIA_08170 (NapB): colocalizes with, IDA PMID:17890114
- uvsH: located in, ISS
- alcR: located in, IDA PMID:10096079; located in, IDA PMID:12684370
- ANIA_00453: located in, IDA PMID:12123821
- atg4: located in, ISS
- ANIA_05726: located in, IDA PMID:18471095
- ANIA_02431: located in, IDA PMID:21642954
- ptkA (Serine/threonine-protein kinase bur1): located in, IPI with AspGD:ASPL0000078061 PMID:20952582
- areA: located in, IDA PMID:16215172
- ANIA_02944: located in, IDA PMID:11459183
- ANIA_03062: located in, IDA PMID:23087372
- napA: located in, ISS
- ANIA_01267: located in, IDA PMID:25156107
- cwc15: located in, ISS
- ANIA_04981 (RNA polymerase II holoenzyme cyclin-like subunit): located in, IDA PMID:20952582
- veA: located in, EXP PMID:19318129; located in, EXP PMID:18556559; located in, EXP PMID:23341778
- ANIA_09406 (tRNA (guanine(26)-N(2))-dimethyltransferase): located in, IDA PMID:16987955
- ANIA_04570: located in, IDA PMID:22783880
- lig4: located in, ISS
- medA: located in, IDA PMID:21220038
- nirA: located in, IDA PMID:16390440
- stuA: located in, IC PMID:9312029; located in, EXP PMID:9379904; located in, EXP PMID:25550299
- ANIA_01237: colocalizes with, IDA PMID:16002650
- nmrA: located in, IDA PMID:17854403
- fpr4: located in, ISS
- AN8748: located in, ISS
- fphA: located in, IDA PMID:18291652
- rai1: located in, ISS
- spc24: located in, ISS
- creA: located in, IDA PMID:18063396; located in, IDA PMID:23800192
- ANIA_06293: located in, IDA PMID:22500966
- creC: located in, NAS PMID:10852476
- nimA: located in, IDA PMID:10975520
- vosA: located in, IDA PMID:21152013; located in, IDA PMID:17912349
- candA-N: located in, IDA PMID:21119001
- ANIA_02871: colocalizes with, IDA PMID:18931041
- rad5: located in, ISS
- aflR: located in, IC PMID:9680223
- flbC: located in, IDA PMID:20624219
- laeA: located in, IDA PMID:15075281; located in, IDA PMID:18556559
- ANIA_10635: located in, IDA PMID:15654119
- ANIA_00596: located in, IDA PMID:18060432
- plkA: located in, IDA PMID:15659171
- hhoA: located in, IDA PMID:21880896
- ANIA_00926 (Uncharacterized protein): located in, IDA PMID:21880896
- ANIA_02180: located in, IDA PMID:17226029
- ANIA_05717: located in, IDA PMID:19729403
- ANIA_01545: located in, IDA PMID:25280816
- cdc48: located in, ISS
- ANIA_05406: located in, IDA PMID:16009350
- nimX: located in, IDA PMID:9647650; located in, IDA PMID:24599037
- trm10: located in, ISS
- htbA (Histone H2B): located in, IDA PMID:11515532; located in, IDA PMID:11786257
- spc25: located in, ISS
- ANIA_02911: located in, IDA PMID:21320182
- AN10433: located in, ISS
- pob3: located in, ISS
- ANIA_06591 (Importin N-terminal domain-containing protein): located in, IDA PMID:21880896
- ANIA_07734: located in, IDA PMID:16598003
- htaA (Histone H2A): located in, IDA PMID:15075284
- ANIA_01729: located in, IDA PMID:10788322
- ANIA_07563: located in, IDA PMID:24599037
- rmt2: located in, ISS
- ipi1 (Pre-rRNA-processing protein ipi1): located in, ISS

perinuclear region of cytoplasm (cellular component, GO:0048471)
- ANIA_04615: located in, IDA PMID:20693301

peroxisomal matrix (cellular component, GO:0005782)
- catA: located in, ISS
- acuE: located in, IDA PMID:9818356
- penDE: located in, ISS; is active in, ISS
- acuD: located in, IDA PMID:9818356

peroxisomal membrane (cellular component, GO:0005778)
- ANIA_04899: located in, ISO PMID:16978390
- ANIA_01921: located in, ISO PMID:16978390
- PEX12: located in, ISO PMID:16978390; located in, ISS
- ANIA_10610: located in, ISO PMID:16978390
- ANIA_01511: located in, ISO PMID:16978390

peroxisome (cellular component, GO:0005777)
- bioF: located in, IMP PMID:21998305
- ANIA_02999: located in, IDA PMID:11483612
- ANIA_07111: located in, IDA PMID:15554960
- ANIA_06279: located in, IDA PMID:21296915
- ANIA_08204 (NAD(+) diphosphatase): located in, IDA PMID:22801369
- acuE: located in, IDA PMID:18245820
- ANIA_06752: located in, IDA PMID:20043225
- ANIA_01050 (acetyl-CoA C-acyltransferase): located in, IDA PMID:18245820
- ANIA_08280: located in, IDA PMID:20354844
- acuD: located in, IDA PMID:18245820

phagophore assembly site (cellular component, GO:0000407)
- atg13: located in, ISS
- atg4: located in, ISS

phagophore assembly site membrane (cellular component, GO:0034045)
- atg1: located in, ISS
- atg9: located in, ISS
- snx4: located in, ISS
- atg2: located in, ISS
- atg26: located in, ISS
- atg8 (Autophagy-related protein 8): located in, EXP PMID:23722157
- atg16 (Autophagy protein 16): located in, ISS

plasma membrane (cellular component, GO:0005886)
- ANIA_06014: located in, IDA PMID:20354844
- ANIA_02251: located in, IDA PMID:21596151
- ANIA_00462: located in, IDA PMID:18216285
- mscB (Mechanosensitive ion channel protein BA): located in, EXP PMID:35941834
- alcS: located in, IDA PMID:16531087
- tmpA: located in, IDA PMID:16420356
- ANIA_06118: located in, IDA PMID:19168757; located in, IDA PMID:21226815; located in, IDA PMID:22489878
- apsA: located in, IDA PMID:9379904
- chsA: located in, EXP PMID:15947204
- uapC: located in, IDA PMID:11017766
- palC: located in, IDA PMID:17696968
- palH: located in, IDA PMID:20368671
- ANIA_05020: located in, IDA PMID:18539885
- csmA: located in, EXP PMID:15703213; located in, EXP PMID:25955346
- chiA: located in, EXP PMID:18420434
- chsC: located in, EXP PMID:15947204
- palI: located in, IDA PMID:17951518
- azgA: located in, IDA PMID:17126042
- chsB: located in, EXP PMID:29608571; located in, EXP PMID:29387789; located in, EXP PMID:19411617
- ANIA_05860: located in, IDA PMID:16418173
- acpA: located in, ISS
- uapA: located in, IDA PMID:20002879; located in, IDA PMID:17126042; located in, IDA PMID:16923727
- tcsB: located in, IGI with SGD:S000001409 PMID:12406718; located in, ISS PMID:12406718; located in, NAS PMID:12406718
- ANIA_08769: located in, IDA PMID:18216285; located in, IDA PMID:5886

plasma membrane of cell tip (cellular component, GO:0031520)
- teaR: located in, IDA PMID:18003978; located in, IMP PMID:18003978

porous cell septum (cellular component, GO:0000934)
- chsB: located in, IDA PMID:25955346

preribosome, large subunit precursor (cellular component, GO:0030687)
- ANIA_03745: part of, IDA PMID:26117542
- ANIA_10200: part of, IDA PMID:26117542

proteasome core complex, alpha-subunit complex (cellular component, GO:0019773)
- ANIA_01757: part of, ISA PMID:17238925
- ANIA_08054: part of, ISA PMID:17238925

proton-transporting ATP synthase complex (cellular component, GO:0045259)
- atp8: part of, ISO PMID:7945306; part of, IGI with SGD:S000007267 PMID:7945306

pyruvate dehydrogenase complex (cellular component, GO:0045254)
- ANIA_05162: part of, IMP PMID:321417
- ANIA_06708: part of, IMP PMID:321417
- ANIA_09403: part of, IMP PMID:7028719

respiratory chain complex I (cellular component, GO:0045271)
- ANID_20008: part of, ISO PMID:2530353
- ANID_20000: part of, ISO PMID:2530353
- ANID_20002: part of, ISO PMID:2530353
- ANID_20018: part of, ISO PMID:2530353
- ANID_20007: part of, ISO PMID:2530353
- ANID_20001: part of, ISO PMID:2530353

respiratory chain complex III (cellular component, GO:0045275)
- ANID_20005: part of, ISO PMID:7034966; part of, ISO PMID:6253835

respiratory chain complex IV (cellular component, GO:0045277)
- ANID_20019: part of, ISO PMID:6253835

site of polarized growth (cellular component, GO:0030427)
- ANIA_00106: located in, IDA PMID:17118679

spindle (cellular component, GO:0005819)
- ANIA_02886: located in, IDA PMID:21392133

Organism: Aspergillus nidulans FGSC A4
